Organism: Rattus norvegicus
Source: miEAA, GO Annotations indirect mature

microRNAs (12):
rno-miR-1-3p, rno-miR-124-3p, rno-miR-133a-5p, rno-miR-141-3p, rno-miR-21-5p, rno-miR-26a-5p, rno-miR-290, rno-miR-29a-3p, rno-miR-29b-3p, rno-miR-34a-3p, rno-miR-350, rno-miR-499-5p

microRNA set: dendrite morphogenesis (GO:0048813)
